Organism: Rattus norvegicus
Source: Alliance of Genome Resources disease annotations
Evidence codes: IEA electronic annotation

Associated genes (1):
- Sost (sclerostin): implicated via orthology, IEA based on SOST (Hsa), Sost (Mmu)

Disease: sclerosteosis 1
A sclerosteosis that has material basis in homozygous mutation in the SOST gene on chromosome 17q21.
Identifier: DOID:0060756
Synonyms: SOST1
Parent terms: is a sclerosteosis; is a SOST-related sclerosing bone dysplasia
